Organism: Candida albicans SC5314
Source: Gene Ontology annotations
Aspect: biological process
Evidence codes: IBA biological aspect of ancestor; IEA electronic annotation

Genes annotated directly (1):
- CAALFM_C404160WA (uncharacterized protein): involved in, IBA

Genes annotated directly: acts upstream of or within, IEA | involved in, IBA (5):
- CAALFM_C205960CA (uncharacterized protein)
- CAALFM_C205980CA (uncharacterized protein)
- CAALFM_C205990CA (uncharacterized protein)
- TES1 (Tes1p)
- TES15 (Tes15p)

Further genes annotated to more specific terms (18):
ERG13, LSC2, MVD, CTN3, PDX1, HMG1, ERG8, ERG12, CTN1, LAT1, PDA1, ACS1, PDB1, ACS2, CAT2, CAALFM_C305760WA, HPD1, FAA4

GO term: acyl-CoA metabolic process
The chemical reactions and pathways involving acyl-CoA, any derivative of coenzyme A in which the sulfhydryl group is in thiolester linkage with an acyl group.
Identifier: GO:0006637
Synonyms: acyl-CoA metabolism
Parent terms: is a nucleoside phosphate metabolic process; is a sulfur compound metabolic process; is a purine-containing compound metabolic process
Child terms with annotated genes: acetyl-CoA metabolic process (15); succinyl-CoA metabolic process (1); fatty-acyl-CoA metabolic process (2); acyl-CoA biosynthetic process (7)
